Organism: Homo sapiens
Source: Harmonizome dataset CCLE Cell Line Gene Mutation Profiles
Set type: cell line
Association: gene-cell line associations by mutation of gene in cell line
Measurement: gene mutation by hybrid capture sequencing

Genes (32):
RPS6KC1, NEXMIF, BIRC6, TGFBR2, CLTCL1, RGS22, RIPK3, AAK1, GLI2, LRP2, MAML2, PTPRD, MAML3, NCAM1, TRPS1, MET, BCR, DBF4, PDE4DIP, MIEN1, RECQL4, BRAF, OBSCN, DNAH8, NCOA3,
PRKDC, RBBP8, FAS, CXCR4, PIK3C2G, TRIM42, PRKCG

Gene set: NCIH1755
disease: adenocarcinoma; non-small cell lung cancer (lung primary) (Cell Line Ontology, CLO_0008016)
